Organism: Homo sapiens
Source: Harmonizome dataset COSMIC Cell Line Gene Mutation Profiles
Set type: cell line
Association: gene-cell line associations by mutation of gene in cell line
Measurement: gene mutation by data aggregation

Genes (677):
AACS, AARS1, ABCA1, ABCB1, ABCF2, ABCG2, ABHD1, ACACA, ACLY, ACTB, ACVR1C, ADAD2, ADAM17, ADAM7, ADGB, ADGRB2, ADGRD1, ADGRV1, ADORA1, ADSS1, AGBL1, AGPAT5, AHNAK, AHNAK2, AKAP9,
AKR1C2, ALK, ALPK1, ALS2, ANAPC5, ANK3, ANKRD26, ANKRD31, ANKRD53, ANO1, ANO4, ANP32CP, ANTXR2, AP5Z1, APOB, APP, AQP1, AQP9, ARAP2, ARHGAP12, ARHGAP21, ARHGAP29, ARHGAP45, ARHGDIG, ARHGEF16,
ARID1A, ARL5A, ARMC8, ARNT, ARNT2, ASB16, ASTN1, ATAD2B, ATF6, ATG10, ATG7, ATN1, ATP11A, ATP1A1-AS1, ATP8B2, ATP9B, ATRNL1, BAG1, BAHCC1, BCAR1, BCDIN3D, BICD2, BLTP1, BRD1, BRINP2,
BSCL2, C3AR1, CA9, CABIN1, CACNA1D, CACNA1E, CAGE1, CARMIL3, CATSPERT, CBL, CBLN2, CCAR2, CCDC158, CCDC33, CCDC66, CCDC89, CCNDBP1, CCNT1, CCSER2, CD163L1, CDHR1, CDHR3, CEL, CEP192, CEP290,
CEP295, CEP350, CEP97, CGB2, CHD4, CHD9, CHFR, CHORDC1, CHRDL1, CHST9, CIITA, CKMT1B, CNR2, CNTNAP1, COBL, COL10A1, COL12A1, COL13A1, COL14A1, COL9A2, CORIN, CPNE2, CPNE8, CPT1C, CRACR2A,
CRPPA, CRYZ, CSMD2, CSMD3, CSNK1G2, CTBP2, CTSO, CYP2A13, CYTH3, DACH2, DACT2, DAG1, DAND5, DCLRE1C, DCTN1, DCX, DDX4, DHRS2, DIPK1B, DISP3, DMKN, DNAH17, DNAJC13, DNAJC21, DPP6,
DSTYK, DTWD2, EARS2, EIF2B2, EIF3D, ELF5, EME2, EML6, ENOSF1, ENPP2, ENTPD3, EPHX1, ERCC3, ERMP1, ERVW-1, ESPNL, ETFA, EXOC6, F13A1, FAM107B, FAM120B, FAM161A, FAM177B, FAM78B, FAM90A20,
FANCM, FARP2, FBXL17, FBXO46, FCGBP, FGF14, FHAD1, FHL2, FLT3, FMN2, FOXK2, FSCB, FSD2, FZD4, GABBR1, GABBR2, GABPB2, GALE, GAN, GAPVD1, GATA4, GBP2, GCN1, GDI1, GGT6,
GH1, GIGYF1, GJA3, GLI1, GLIPR1L2, GLIS1, GLIS2, GLUD2, GNL3L, GPATCH3, GPR137B, GPR37L1, GPR50, GPRASP1, GRHL3, GRID2, GRIN2A, GRK7, GRM2, GSDMD, GSK3A, GUCY1B1, GXYLT1, GXYLT2, GYPA,
H1-6, H4C2, HACD1, HAO1, HAPLN3, HAS3, HCLS1, HDAC7, HDAC9, HEATR1, HERC1, HHIPL2, HIPK1, HIRA, HIVEP3, HK2, HMCN1, HNRNPF, HSD17B7, HSPD1, HYDIN, HYOU1, IARS1, IDO1, IFNA13,
IFNAR2, IFT172, IGSF22, IGSF3, IGSF6, IGSF9B, IKBIP, IL36RN, IMPG2, INF2, ING3, INTS1, IRAK2, ITGA11, ITGA2B, ITGA8, ITGB4, ITPR2, IVD, KAAG1, KANSL1, KCNB2, KCNG3, KCNH2, KCNH6,
KCNQ2, KCNQ3, KCNT1, KCNV1, KCTD15, KDM5A, KIAA1614, KIAA1671, KIF13A, KIF20A, KIF26A, KIFAP3, KIFC2, KLK13, KLK15, KMT2E, KNL1, KRABD3, KRT34, KRT4, KRT75, KRT80, KRTAP10-6, KRTAP13-2, KRTAP19-4,
KRTAP22-1, KRTAP5-2, KSR1, LAG3, LAMA2, LAPTM4A, LCP1, LDHAL6B, LENG8, LHX4, LONP1, LPAR5, LPCAT2, LRIG3, LRP1B, LRP5L, LRRC43, LRRC45, LTA4H, LTB4R2, LY9, MAGEC2, MAMDC4, MAN2B1, MAP10,
MAP3K11, MAP3K21, MARCO, MASP1, MBD3, MBD6, MC5R, MCPH1, MDFIC, MDGA1, MECR, MEGF8, METTL22, MEX3D, MFSD6, MICAL3, MIR7-3HG, MKRN2, MMP12, MMP14, MMP17, MMS22L, MMUT, MOCOS, MRPL24,
MS4A14, MSH3, MST1R, MTIF2, MTOR, MTUS1, MUC13, MUC16, MUC19, MUC21, MYBPC2, MYBPH, MYEF2, MYH13, MYH14, MYO18B, NACAD, NAPSB, NCOR2, NCR2, NEK10, NEK11, NF1, NFASC, NFU1,
NHSL1, NID1, NLK, NME8, NOL10, NOTCH2, NPAS1, NPBWR1, NPIPB15, NPR3, NPY4R, NR2E1, NSD1, NUP153, NUTM2A, NUTM2D, OASL, OC90, OLFM1, OPLAH, OPN1SW, OPN4, OR10A7, OR1C1, OR1D5,
OR2M7, OR52J3, OR5K1, OR6B1, OR6K3, OR6K6, OR6P1, OR7D2, ORC1, OSBP, OSCP1, OSMR, OTOF, OTOL1, PAMR1, PAPPA2, PARP3, PASK, PAXIP1, PCCA, PCDH15, PCDHB1, PCDHB18P, PCLO, PCNT,
PCOLCE, PCSK1, PCYOX1, PDHA1, PFKL, PFKP, PGAP1, PGK2, PHC1, PHETA2, PHF14, PHLDB1, PIGN, PITPNB, PITPNM1, PKD1, PKD1L2, PKD1L3, PKHD1L1, PKP4, PLA2G4E, PLA2G7, PLEKHH2, PLEKHN1, PLIN4,
PLTP, PML, PNISR, POLE, POLK, POPDC2, PPFIA3, PPFIA4, PPP1R16B, PPP1R9A, PPP2R1A, PPP4R4, PRAMEF4, PRG4, PRKAA1, PRKACB, PRKDC, PRORP, PRSS35, PRTG, PSD4, PSG1, PSME4, PTH2R, PTPN14,
PTPRG, PTPRZ1, PTTG1IP, PWP2, PYHIN1, PZP, QRFP, QRICH2, RAB4B, RAB8B, RAD51AP2, RAP1GAP2, RARS1, RASSF2, RBM19, RBM22, RBM39, RBMS2, RC3H1, RFX5, RHBDL2, RHCG, RINL, RIOK1, RIPOR3,
RNASEL, RNF43, ROCK1, RP1L1, RPF1, RRBP1, RRM2, RSL1D1, RUNDC3B, RUNX1, RUSC2, RXFP3, RYK, SAMD15, SARDH, SAXO6, SCN2A, SEMA5A, SEPTIN9, SEZ6L, SFI1, SH3GL1, SH3GLB2, SHANK1, SHC1,
SHLD2, SIGLEC7, SIGLEC8, SIRPA, SLC22A15, SLC27A3, SLC27A5, SLC39A12, SLC39A3, SLC44A4, SLC4A2, SLC52A3, SLC8A3, SLCO1B3, SLITRK2, SLITRK3, SLK, SMAD7, SMYD1, SNF8, SNTG1, SNX18, SNX7, SOAT1, SPATA31D1,
SPATA31D4, SRCIN1, SRD5A3, SRSF2, SSBP4, ST18, ST6GAL1, STARD8, STAT4, STK17A, STRA6, STX11, STXBP4, SUGP2, SULF2, SULT1A2, SUSD2, SYCE1, SYT17, SYTL2, TACC2, TACR2, TACR3, TAS1R2, TBL3,
TCERG1L, TCF25, TCHH, TEPSIN, TERF2IP, TES, TGFBR3, TGM3, THADA, TIE1, TINAG, TMC1, TMEM102, TMEM232, TMEM59, TMPRSS2, TMPRSS5, TNFRSF19, TNK2, TNR, TNS2, TOP2A, TP53, TPCN1, TRADD,
TRAPPC12, TREH, TREML1, TRIM42, TRIO, TRPM2, TRPV4, TRRAP, TSPEAR, TSPOAP1, TTC21B, TTC24, TTC28, TTN, TTYH1, TUB, TUBAL3, TUT4, TYRO3, UBAP2, UBFD1, UBN1, UGT2A1, UNC80, UPB1,
USH1G, USP28, USP34, USP7, UTRN, VCAN, VCX3A, VDR, VEGFB, VMA22, VPS13D, VPS50, VRK3, VWA5A, VWA8, WASH3P, WBP1L, WDFY4, WDR87, WNT5A, YAP1, YBX1, YLPM1, ZC2HC1C, ZC3H12D,
ZC3HAV1, ZCCHC14, ZFP3, ZFP41, ZIM3, ZMYM6, ZNF106, ZNF208, ZNF227, ZNF235, ZNF317, ZNF404, ZNF423, ZNF432, ZNF479, ZNF493, ZNF503, ZNF615, ZNF638, ZNF700, ZNF710, ZNF76, ZNF790, ZNF816, ZNF823,
ZNF839, ZNF846

Set: ABC-1
